GO term: postsynaptic recycling endosome
Species: Xenopus tropicalis
Database: Gene Ontology annotations
Description: A recycling endosome of the postsynapse. In postsynaptic terminals with dendritic spines, it is typically located at the base of a dendritic spine. It is involved in recycling of neurotransmitter receptors to the postsynaptic membrane. In some cases at least, this recycling is activated by postsynaptic signaling and so can play a role in long term potentiation.
Identifier: GO:0098837
Synonyms: postsynaptic recycling outpost
Parent terms: is a recycling endosome; is a postsynaptic endosome
Aspect: cellular component
Evidence codes: IBA biological aspect of ancestor

Genes annotated directly (2):
- rab11a (RAB11A, member RAS oncogene family): is active in, IBA
- stx12 (syntaxin 12): is active in, IBA
